Organism: Homo sapiens
Source: Harmonizome dataset Pathway Commons Protein-Protein Interactions
Set type: interacting protein
Association: protein-protein associations from low-throughput or high-throughput protein-protein interaction data
Measurement: association by data aggregation

Genes (13):
AKT1, ARHGDIA, ATP2A2, CACNA1C, CALM1, DDOST, MDM2, ROBO2, SQSTM1, UBC, UBE2D2, VCP, ZFYVE1

Gene list: TRIM13
tripartite motif containing 13. This gene encodes a member of the tripartite motif (TRIM) family. The TRIM motif includes three zinc-binding domains, a RING, a B-box type 1 and a B-box type 2, and a coiled-coil region. This gene is located on chromosome 13 within the minimal deletion region for B-cell chronic lymphocytic leukemia. Multiple alternatively spliced transcript variants have been found for this gene. [provided by RefSeq, Jul 2008] (NCBI Entrez Gene Database, 10206)
Link: http://www.ncbi.nlm.nih.gov/gene/10206
